Organism: Homo sapiens
Source: ChEA3 tissue library, urinary
Content: genes co-expressed with the factor in samples of this tissue

Co-expressed genes (300):
RHAG, KLF1, VPREB1, NFE2, RHCE, AHSP, HBM, IGLL1, EPB42, HBZ, CD79B, HBBP1, ALAS2, TMCC2, HBG1, PHOSPHO1, DNTT, CD7, HBA1, KIR3DS1, KIR2DL3, HBE1, MYL4, HBB, TCL1A,
IFIT1B, TRH, TRBV21-1, RAG2, GYPB, SNCA, TRDV2, S1PR4, TSPAN32, HBA2, TSPO2, RBM38, RAG1, TRAV1-1, CSH1, VPREB3, HBG2, ZAP70, PTCRA, CCR7, CDKN2D, GP9, LYL1, C11orf21, SPTA1,
ICOS, HEMGN, HBQ1, BRD9P1, OR5BR1P, TRAV2, KIR2DS5, GYPA, CTB-164L20.1, CTD-2014N11.2, DCAF12, RP11-167P22.5, LRRC38, PPBP, TRAV3, RP1-69E11.3, ZSCAN5B, IFNA5, SFR1P2, KRT19P3, DIO3, OR2W3, TRBV18, MMP3, RBM22P12,
R3HDM4, IGLV3-6, TBC1D10C, NPM1P13, CORO1A, RP11-588F10.1, LY6G6F, PLD4, RP11-864G5.1, RP11-288G3.3, PRSS57, RP11-680H20.1, RP11-56O18.1, TRBV6-5, PF4, OR10Q1, AOX2P, RPL19P13, MRPL42P2, KEL, KNOP1P5, ZNF736P8Y, USP9YP28, TRIM58, CD5,
RUBCNL, TRBV4-2, VN1R65P, BLACE, TRBV9, AC104698.2, TRAV15, PTP4A1P3, RP11-151H2.1, TCEAL4P1, TRBV7-4, RP4-560B9.4, TRAV8-6, RUNDC3A, KIR2DL1, ATP2A3, TRAV21, CD19, AC009518.2, KRT18P13, GJA8, SEPTIN1, TRAV13-1, AC104389.1, TRAV10,
RP4-781L3.1, RP11-113D6.9, SLC25A37, RP11-184B22.2, OR56A7P, IQCF5, TRBV24-1, CD79A, DTX1, RASAL3, KIR2DS1, RASGRP2, AC008984.6, GZMB, IFNA13, IL21R, CARMIL2, GCK, RTP5, SLC20A1P1, IL20, SUMO2P18, CSH2, LCN6, CTD-3214H19.16,
RPL12P45, NCR3, RP1-49C23.1, GYPC, LIMD2, CCR12P, ADORA2A, TRAV41, RP11-313H3.1, PTPRCAP, CTD-2545M3.6, IFNWP5, RARS1P1, GPA33, TRGV9, PRG2, LTA, CXCL8, TUBB1, TRBV7-3, ANK1, TNFRSF4, RRM2P2, SAPCD2P3, TRBV2,
GPR132, OR10Z1, KCNK17, HMBS, OR10AH1P, TRAV26-1, TRBV23-1, ASCL3, TRBV4-1, AP000593.6, SLC25A39, CLEC1B, KRT72, ARHGAP45, TMIGD2, GZMM, SPMIP10, RP11-216L13.16, RP11-476B13.2, TRAV17, TRBV5-1, IRF4, KRT18P53, ARHGAP9, TRBV5-6,
RP11-536C10.9, KIR2DS4, TRBV19, RP11-172C16.5, SLC4A1, CCNG2P1, RP11-62E14.2, NFKBID, TRBV29-1, HMGB3P12, RP11-331F4.1, RP11-244N20.7, GH1, GHRH, MIMS2, HAS2, OR2L2, ARHGEF1, CREM, VN1R104P, AC009477.7, TCF7, CD3E, TRIM10, BIN2,
FKBP8, NCF1B, HPDL, RUNX3, METTL21C, EIF1P5, RPS3AP14, TAMALIN, CHRNA6, ARID5A, CLC, BTK, BCL9P1, FGFBP2, FMNL1, ST13P13, CD46P1, TRBV12-5, AC114755.5, SH2D1A, RP11-252I14.1, PARVG, LEF1, SOFU1, CKAP2P1,
JAK3, TCERG1L, ADIPOR1, TMC8, AKR1D1P1, RPSAP43, RPL6P21, RP1-313L4.4, RCSD1, RP4-562J12.1, SALL4P7, MS4A3, IGKV1-37, RPL21P104, DUSP5P2, RPSAP52, RP11-219H23.2, AC131056.6, LTB, RP5-1099C19.2, CXCL1P1, RAB33A, AC132479.4, SNRPFP3, RPL35AP15,
PAX5, GAL, AC026954.6, RP11-273P3.1, PIK3CD, DBH, LILRA4, RPL6P9, BCL2L11, SLA2, RSPO3, CBFA2T3, RP4-756H11.4, TRBV10-3, ICAM3, SELPLG, CCDC88B, SIPA1, IGKV2-26, PTGER2, TRAV23DV6, BPGM, RPSAP42, NIBAN3, AC009518.3

Transcription factor: GATA1 (GATA binding protein 1)
